Organism: Homo sapiens
Source: Harmonizome dataset COMPARTMENTS Text-mining Protein Localization Evidence Scores
Set type: cellular component
Association: protein-cellular component associations from automated text-mining of biomedical literature
Measurement: association by text-mining

Genes (119):
EIF4E, NCBP2, EIF4G1, DCPS, RNMT, EIF4EBP1, EIF4EBP2, PHAX, CTIF, PARN, PABPC1, NGDN, EIF4B, NCBP1, RAMAC, DCP2, MKNK1, UPF2, EIF4E3, SELENOH, CARHSP1, MBD5, EIF4A1, AHCY, EIF4EBP3,
EIF4E2, ECM1, HNRNPF, IFIT5, TMEM53, RNGTT, EIF4A3, CPM, NPRL3, DCP1A, NTPCR, RPS6, MIF4GD, PAIP1, SNRPA1, RPS6KB1, MTOR, MKNK2, EIF4H, SLC9A7, HBE1, SERPINF1, YBX1, PAIP2, PCF11,
RAF1, SH2D3A, HBG2, DDX23, ETV4, CASP8, HBA1, HBA2, HINT1, EIF3E, MNDA, PABPN1, XPO1, XRCC5, CAPN7, HFM1, PML, PMP22, PCYT1A, TTK, IFIT1, IGFBP1, RNPS1, NOP58, RNASET2,
OCA2, SLBP, SERPINB3, SLC9A6, OAZ1, MX2, PCGF2, CR2, IGHA2, H1-0, FOS, IFI16, AGO2, INS, HBZ, PDCD4, DDX6, AMY2A, GCNT2, HRH2, MLC1, SPTBN1, HBB, CCND1, BARD1,
NSMF, NONO, SETD2, DDX47, TYR, TYRP1, NME1-NME2, MX1, AGT, EIF3G, MMUT, ASPN, DDX19B, FHIT, SRPX2, FOXG1, TRPV6, NME2, LDHC

Gene list: rna cap binding complex
Any protein complex that binds to a specialized RNA cap structure at any time in the lifetime of the RNA. (Gene Ontology, GO_0034518)
